microRNA: hsa-miR-3613-3p
Species: Homo sapiens
Database: DIANA-TarBase v9

Targets supported by Chimeric fragments (7):
- NR2F2 (nuclear receptor subfamily 2 group F member 2)
- MDM2 (MDM2 proto-oncogene)
- ZFP91 (ZFP91 zinc finger protein, atypical E3 ubiquitin ligase)
- USF2 (upstream transcription factor 2, c-fos interacting)
- UBE2E1 (ubiquitin conjugating enzyme E2 E1)
- UBN2 (ubinuclein 2)
- ZBTB41 (zinc finger and BTB domain containing 41)

Targets supported by PAR-CLIP (48):
ACTB BMPR2 CCSAP CEP55 CMPK1 CNOT3 CRKL DDX17 GNPDA2 GPBP1L1 HNRNPF HNRNPL HSP90B1 KATNA1 KIAA0232 LRIF1 MARCKS MCRS1 MED4 MN1 MOB1A MRS2 NRAS NUDT21 PIM3
POU2F1 PRRC1 RAB10 RAB18 RBM12 RSRC2 SDE2 SF3B1 SLC38A2 SLC39A14 SMNDC1 SON SRSF2 STK35 TCF7L2 TMBIM6 TMED2 TMEM170A TRMT112 YWHAE ZBED6 ZBTB2 ZNF772
